GO term: pre-mRNA binding
Species: Dictyostelium discoideum
Database: Gene Ontology annotations
Description: Binding to a pre-messenger RNA (pre-mRNA), an intermediate molecule between DNA and protein that may contain introns and, at least in part, encodes one or more proteins. Introns are removed from pre-mRNA to form a mRNA molecule.
Identifier: GO:0036002
Parent terms: is a RNA binding
Child terms with annotated genes: pre-mRNA 5'-splice site binding (2); pre-mRNA 3'-splice site binding (3); histone pre-mRNA stem-loop binding (2); pre-mRNA intronic binding (1)
Aspect: molecular function
Evidence codes: IBA biological aspect of ancestor; IDA direct assay; ISS sequence or structural similarity

Genes annotated directly (5):
- capB (hypothetical protein): enables, IDA PMID:21667333
- DDB_G0271014 (hypothetical protein): enables, IBA
- DDB_G0290649 (CCCH-type zinc finger-containing protein): enables, IBA
- cwc2 (pre-mRNA-splicing factor cwc2): enables, ISS; IBA
- DDB_G0274995 (hypothetical protein): enables, IBA

Further genes annotated to more specific terms (8):
prpf39, DDB_G0270734, slu7, snrpC, u2af2, slbp, DDB_G0277383, u2af1
